Relations of Homo sapiens GPC6 in MSigDB transcription factor motif sets, through Pathway Commons

GPC6 has its expression controlled by DBP; E4F1; GATA4; LEF1; MTF1; PTF1A; SP1.